Term: atrium
Species: Rattus norvegicus
Database: TISSUES (Jensen lab), knowledge channel; confidence from 1 to 5
Description: In the heart, the atrium is an upper chamber found on both sides of the heart. The left atrium receives red, oxygenated blood from the lungs by way of the pulmonary veins. The right atrium receives dark red blood from the other parts of the body.
Identifier: BTO:0000903
Parent terms: part of heart
Aspect: BrendaTissueOBO

Genes annotated directly (3):
- Prpf18 (pre-mRNA processing factor 18): confidence 4, UniProtKB-RC
- Kcna2 (potassium voltage-gated channel subfamily A member 2): confidence 4, UniProtKB-RC
- Kcnj3 (potassium inwardly-rectifying channel, subfamily J, member 3): confidence 4, UniProtKB-RC
